GO term: linear polyubiquitin binding
Species: Rattus norvegicus
Database: Gene Ontology annotations
Description: Binding to a linear polymer of ubiquitin. Linear ubiquitin polymers are formed by linking the amino-terminal methionine (M1) of one ubiquitin molecule to the carboxy-terminal glycine (G76) of the next.
Identifier: GO:1990450
Synonyms: M1-linked ubiquitin chain binding
Parent terms: is a ubiquitin binding
Aspect: molecular function
Evidence codes: IBA biological aspect of ancestor; IEA electronic annotation; ISO sequence orthology; ISS sequence or structural similarity

Genes annotated directly (3):
- Ikbkg (inhibitor of nuclear factor kappa B kinase regulatory subunit gamma): enables, ISS; ISO
- Map3k7 (mitogen activated protein kinase kinase kinase 7): enables, IEA; ISO
- Rnf31 (ring finger protein 31): enables, IBA
